U4 snRNP
Danio rerio, Gene Ontology annotations

A ribonucleoprotein complex that contains small nuclear RNA U4, a heptameric ring of Sm proteins, as well as several proteins that are unique to the U4 snRNP, most of which remain associated with the U4 snRNA both while the U4 snRNP is free or assembled into the U4/U6 snRNP or into a series of spliceosomal complexes.

Identifier: GO:0005687
Synonyms: snRNP U4
Parent terms: is a spliceosomal snRNP complex
Aspect: cellular component
Evidence codes: IBA biological aspect of ancestor; ISS sequence or structural similarity

Genes annotated directly (3):
- prpf31 (PRP31 pre-mRNA processing factor 31 homolog (yeast)): part of, IBA
- snrpg (small nuclear ribonucleoprotein polypeptide G): part of, IBA
- snrpe (small nuclear ribonucleoprotein polypeptide E): part of, ISS; IBA
